Organism: Homo sapiens
Source: Harmonizome dataset HMDB Metabolites of Enzymes
Set type: metabolite
Association: protein-metabolite associations by manual literature curation
Measurement: association by literature curation

Genes (34):
APOA1, APOA4, APOA5, APOB, APOC3, APOE, CD36, CEL, CES1, CETP, CPT1A, CPT1B, CPT2, DGAT1, DGAT2, LIPA, LIPC, LIPE, LIPF, LIPG, LPL, MGLL, MOGAT1, MOGAT2, MOGAT3,
MTTP, P4HB, PLB1, PNLIP, PNLIPRP1, PNLIPRP2, PNPLA3, PNPLA4, SLC27A1

Gene list: TG(14:1(9Z)/14:1(9Z)/20:3n6)
Link: http://www.hmdb.ca/metabolites/HMDB47896
